# Variola virus hypothetical protein (gene: A35L)

Organism: Homo sapiens
Source: Enrichr library Virus-Host PPI P-HIPSTer 2020
Set type: human proteins that interact, or are predicted to interact, with a virus or viral protein
Resource: http://phipster.org/

Genes (44):
FN1, KATNAL2, SRC, YWHAE, TRIP13, YWHAH, ATM, GRB2, STAT3, SUMO1, SFN, TAP2, SQSTM1, RUVBL1, BRCA1, UBB, ISG15, PEX1, FIGNL1, UBD, YWHAB, YWHAQ, TK1, MSN, PSMC5,
SUMO2, PSMC2, EZR, STAT1, UHRF1, VCP, RUVBL2, YWHAG, ATAD3C, SPG7, PSMC3, PSMC1, PSMC6, PAICS, YWHAZ, PSMC4, FIGNL2, UBC, RAD23B
